microRNA set: regulation of dendritic spine maintenance (GO:1902950)
Species: Homo sapiens
Database: miEAA, GO Annotations indirect mature

microRNAs (56):
- hsa-miR-4768-3p
- hsa-miR-3175
- hsa-miR-4667-5p
- hsa-miR-5589-5p
- hsa-miR-484
- hsa-miR-3689d
- hsa-miR-6739-5p
- hsa-miR-3150a-3p
- hsa-miR-19a-3p
- hsa-miR-6808-5p
- hsa-miR-4700-5p
- hsa-miR-6851-5p
- hsa-miR-4722-5p
- hsa-miR-6074
- hsa-miR-7158-3p
- hsa-miR-939-5p
- hsa-miR-6763-5p
- hsa-miR-4649-3p
- hsa-miR-25-5p
- hsa-miR-24-3p
- hsa-miR-574-5p
- hsa-miR-4272
- hsa-miR-493-3p
- hsa-miR-499b-3p
- hsa-miR-4731-5p
- hsa-miR-129-5p
- hsa-miR-5010-3p
- hsa-miR-19b-3p
- hsa-miR-4668-5p
- hsa-miR-1203
- hsa-miR-1343-5p
- hsa-miR-219b-3p
- hsa-miR-8089
- hsa-miR-5680
- hsa-miR-1827
- hsa-miR-499a-3p
- hsa-miR-6790-5p
- hsa-miR-342-3p
- hsa-miR-4658
- hsa-miR-6733-5p
- hsa-miR-302f
- hsa-miR-658
- hsa-miR-18a-5p
- hsa-miR-6825-5p
- hsa-miR-15b-5p
- hsa-miR-3659
- hsa-miR-3153
- hsa-miR-6893-5p
- hsa-miR-2113
- hsa-miR-590-3p
- hsa-miR-4669
- hsa-miR-3140-5p
- hsa-miR-940
- hsa-let-7d-5p
- hsa-miR-203b-3p
- hsa-miR-27a-3p
